Cell type: Pro-B cells, Immune_plus
Species: Homo sapiens
Database: ScType database
Tissue: Immune_plus

Expressed markers (20):
ARPP21, CD24, CD27, CD38, CD79A, CD79B, CD9, CD99, DEPP1, DNTT, HLA-DQA1, HLA-DQB1, IgD, IGLL1, IGLL5, PAX5, PTPRC, TCL1A, VPREB1, VPREB3
